microRNA set: regulation of innate immune response (GO:0045088)
Species: Homo sapiens
Database: miEAA, GO Annotations indirect mature

microRNAs (485):
hsa-miR-6868-3p, hsa-miR-30b-5p, hsa-miR-4677-5p, hsa-miR-6888-5p, hsa-miR-186-3p, hsa-miR-4264, hsa-miR-412-3p, hsa-miR-6860, hsa-miR-548y, hsa-miR-7156-5p, hsa-miR-324-3p, hsa-miR-362-3p, hsa-miR-564, hsa-miR-192-5p, hsa-miR-2355-5p, hsa-miR-498-5p, hsa-miR-548au-5p, hsa-miR-4691-5p, hsa-miR-4524a-3p, hsa-miR-6499-3p, hsa-miR-6088, hsa-miR-6742-3p, hsa-miR-4789-3p, hsa-miR-6840-3p, hsa-miR-4457,
hsa-miR-6821-5p, hsa-miR-4273, hsa-miR-6720-5p, hsa-miR-4266, hsa-miR-4729, hsa-miR-764, hsa-miR-3682-5p, hsa-miR-4722-5p, hsa-miR-381-5p, hsa-miR-34b-5p, hsa-miR-6779-5p, hsa-miR-30c-5p, hsa-miR-4302, hsa-miR-4428, hsa-miR-18a-5p, hsa-miR-29a-5p, hsa-miR-541-5p, hsa-miR-1296-5p, hsa-miR-4731-3p, hsa-miR-889-3p, hsa-miR-603, hsa-miR-497-5p, hsa-miR-15b-3p, hsa-miR-7852-3p, hsa-miR-646,
hsa-miR-3155b, hsa-miR-4421, hsa-miR-6848-3p, hsa-miR-939-3p, hsa-miR-4423-5p, hsa-miR-588, hsa-miR-378a-5p, hsa-miR-302a-5p, hsa-miR-495-3p, hsa-miR-125b-5p, hsa-miR-335-5p, hsa-miR-507, hsa-miR-6864-3p, hsa-miR-1273h-5p, hsa-miR-4716-5p, hsa-miR-6817-3p, hsa-miR-6836-3p, hsa-miR-4524a-5p, hsa-miR-454-3p, hsa-miR-4767, hsa-miR-8054, hsa-miR-103a-2-5p, hsa-miR-92b-3p, hsa-miR-6820-3p, hsa-miR-335-3p,
hsa-miR-483-3p, hsa-miR-6083, hsa-miR-3680-3p, hsa-miR-6849-3p, hsa-miR-20a-5p, hsa-miR-132-5p, hsa-miR-624-3p, hsa-miR-15a-5p, hsa-miR-6851-5p, hsa-miR-6511a-5p, hsa-miR-7151-3p, hsa-miR-1322, hsa-miR-708-3p, hsa-miR-6891-5p, hsa-miR-5189-5p, hsa-miR-3686, hsa-miR-548s, hsa-miR-4796-3p, hsa-miR-4797-3p, hsa-miR-1915-3p, hsa-miR-5583-3p, hsa-miR-3609, hsa-miR-6807-5p, hsa-miR-27b-3p, hsa-miR-5586-3p,
hsa-miR-664b-3p, hsa-miR-4768-3p, hsa-miR-612, hsa-miR-96-5p, hsa-miR-6895-3p, hsa-miR-376a-3p, hsa-miR-548a-5p, hsa-miR-6838-5p, hsa-miR-329-3p, hsa-miR-374a-5p, hsa-miR-1258, hsa-miR-6832-5p, hsa-miR-466, hsa-miR-1910-3p, hsa-miR-4709-5p, hsa-miR-4436b-3p, hsa-miR-4512, hsa-miR-499b-3p, hsa-miR-151a-5p, hsa-miR-921, hsa-miR-4803, hsa-miR-34a-5p, hsa-miR-29c-3p, hsa-miR-383-5p, hsa-miR-5692a,
hsa-miR-340-5p, hsa-miR-1277-5p, hsa-miR-26a-1-3p, hsa-miR-4790-5p, hsa-miR-8055, hsa-miR-6873-3p, hsa-miR-7159-5p, hsa-miR-4782-3p, hsa-miR-6501-5p, hsa-miR-4524b-3p, hsa-miR-744-3p, hsa-miR-7843-5p, hsa-miR-4289, hsa-miR-616-3p, hsa-miR-1228-3p, hsa-miR-584-5p, hsa-miR-204-5p, hsa-miR-6791-3p, hsa-miR-181b-5p, hsa-miR-6829-3p, hsa-miR-4438, hsa-miR-505-3p, hsa-miR-4295, hsa-miR-19a-3p, hsa-miR-4740-3p,
hsa-miR-6733-3p, hsa-miR-6734-3p, hsa-miR-6821-3p, hsa-miR-4793-3p, hsa-miR-6073, hsa-miR-1304-3p, hsa-miR-3187-3p, hsa-miR-5571-5p, hsa-miR-181a-5p, hsa-miR-548i, hsa-miR-548k, hsa-miR-5579-5p, hsa-miR-6879-5p, hsa-miR-575, hsa-miR-3124-3p, hsa-miR-500b-5p, hsa-miR-4524b-5p, hsa-miR-7855-5p, hsa-miR-6818-3p, hsa-miR-130b-3p, hsa-miR-1827, hsa-miR-484, hsa-miR-125b-2-3p, hsa-miR-6513-5p, hsa-miR-6736-3p,
hsa-miR-548ah-5p, hsa-miR-4534, hsa-miR-877-3p, hsa-miR-548am-5p, hsa-miR-548h-5p, hsa-miR-4722-3p, hsa-miR-5004-5p, hsa-miR-6790-3p, hsa-miR-548bb-5p, hsa-miR-4751, hsa-miR-367-3p, hsa-miR-503-5p, hsa-miR-8085, hsa-miR-4430, hsa-miR-6792-3p, hsa-miR-98-5p, hsa-miR-3689b-3p, hsa-miR-25-3p, hsa-miR-7844-5p, hsa-miR-4645-3p, hsa-miR-10a-5p, hsa-miR-6732-3p, hsa-miR-124-3p, hsa-miR-6878-5p, hsa-miR-101-3p,
hsa-miR-4635, hsa-miR-383-3p, hsa-miR-6890-3p, hsa-miR-3652, hsa-miR-21-5p, hsa-miR-296-3p, hsa-miR-548ai, hsa-miR-766-3p, hsa-miR-34b-3p, hsa-miR-4683, hsa-miR-548ae-5p, hsa-miR-6509-3p, hsa-miR-3173-3p, hsa-miR-34c-3p, hsa-miR-33a-5p, hsa-miR-150-5p, hsa-miR-122-5p, hsa-miR-513b-5p, hsa-miR-377-3p, hsa-miR-129-5p, hsa-miR-4781-3p, hsa-let-7b-5p, hsa-miR-6781-5p, hsa-miR-7158-3p, hsa-miR-20b-3p,
hsa-miR-3155a, hsa-miR-3135b, hsa-miR-6884-5p, hsa-miR-6858-3p, hsa-miR-155-5p, hsa-miR-4755-3p, hsa-miR-125a-3p, hsa-miR-296-5p, hsa-miR-526b-3p, hsa-miR-570-5p, hsa-miR-4632-5p, hsa-miR-4676-5p, hsa-miR-32-3p, hsa-miR-30e-5p, hsa-miR-106b-3p, hsa-miR-3689d, hsa-miR-767-5p, hsa-miR-421, hsa-miR-3164, hsa-miR-548ak, hsa-miR-375-3p, hsa-miR-6735-3p, hsa-miR-548j-5p, hsa-miR-363-3p, hsa-miR-6778-3p,
hsa-miR-3119, hsa-miR-124-5p, hsa-miR-6843-3p, hsa-miR-28-5p, hsa-miR-4762-5p, hsa-miR-4701-5p, hsa-miR-660-3p, hsa-miR-301b-3p, hsa-miR-1292-3p, hsa-miR-107, hsa-miR-362-5p, hsa-miR-3941, hsa-miR-8485, hsa-miR-26b-5p, hsa-miR-106a-5p, hsa-miR-6735-5p, hsa-miR-519d-3p, hsa-miR-6808-5p, hsa-miR-8086, hsa-miR-548ba, hsa-miR-200c-3p, hsa-miR-548aj-5p, hsa-miR-215-5p, hsa-miR-6507-5p, hsa-miR-153-5p,
hsa-miR-1182, hsa-miR-1262, hsa-miR-557, hsa-miR-6776-5p, hsa-miR-2276-3p, hsa-miR-640, hsa-miR-1224-5p, hsa-miR-3934-5p, hsa-miR-642a-5p, hsa-miR-4284, hsa-miR-7703, hsa-miR-5696, hsa-miR-627-3p, hsa-miR-4789-5p, hsa-miR-6502-3p, hsa-miR-450b-5p, hsa-let-7a-5p, hsa-miR-195-5p, hsa-miR-130a-3p, hsa-miR-6747-3p, hsa-miR-6749-3p, hsa-miR-1234-3p, hsa-miR-665, hsa-miR-4772-3p, hsa-miR-4696,
hsa-miR-6764-5p, hsa-miR-33b-5p, hsa-miR-502-5p, hsa-miR-423-3p, hsa-miR-5193, hsa-miR-3174, hsa-miR-4315, hsa-miR-548d-5p, hsa-miR-4638-5p, hsa-miR-7107-5p, hsa-miR-548w, hsa-miR-4423-3p, hsa-miR-887-5p, hsa-miR-4737, hsa-miR-6871-3p, hsa-miR-197-3p, hsa-miR-142-5p, hsa-miR-3689a-3p, hsa-miR-30c-1-3p, hsa-miR-193b-3p, hsa-miR-508-5p, hsa-miR-4793-5p, hsa-miR-1250-3p, hsa-miR-30d-5p, hsa-miR-3140-3p,
hsa-miR-1305, hsa-miR-153-3p, hsa-miR-548ag, hsa-miR-3122, hsa-miR-103a-3p, hsa-miR-7110-3p, hsa-miR-4325, hsa-miR-424-5p, hsa-miR-4671-3p, hsa-miR-6801-5p, hsa-miR-7160-3p, hsa-miR-4704-3p, hsa-miR-4714-3p, hsa-miR-212-5p, hsa-miR-548x-5p, hsa-miR-2909, hsa-miR-6895-5p, hsa-miR-193a-3p, hsa-miR-3187-5p, hsa-miR-7977, hsa-miR-451b, hsa-miR-150-3p, hsa-miR-6514-5p, hsa-miR-548o-5p, hsa-miR-143-3p,
hsa-miR-548aq-5p, hsa-miR-2054, hsa-miR-8082, hsa-miR-4649-3p, hsa-miR-429, hsa-miR-4710, hsa-miR-2392, hsa-miR-548g-5p, hsa-miR-93-5p, hsa-miR-7-5p, hsa-miR-4670-3p, hsa-miR-376b-3p, hsa-miR-548ap-5p, hsa-miR-548aw, hsa-miR-4726-3p, hsa-miR-3148, hsa-miR-17-5p, hsa-miR-1193, hsa-miR-7160-5p, hsa-miR-19b-3p, hsa-miR-30c-2-3p, hsa-miR-3668, hsa-miR-6787-3p, hsa-miR-143-5p, hsa-miR-4786-5p,
hsa-miR-3157-5p, hsa-miR-449c-5p, hsa-miR-3667-3p, hsa-miR-144-3p, hsa-miR-186-5p, hsa-miR-411-5p, hsa-miR-548as-5p, hsa-miR-1-3p, hsa-miR-1226-3p, hsa-miR-29a-3p, hsa-miR-196a-3p, hsa-miR-5000-5p, hsa-miR-548c-5p, hsa-miR-5197-5p, hsa-miR-548ay-5p, hsa-miR-3189-3p, hsa-miR-30b-3p, hsa-miR-190a-3p, hsa-miR-106b-5p, hsa-miR-130b-5p, hsa-miR-302f, hsa-miR-3159, hsa-miR-203b-3p, hsa-miR-548ad-5p, hsa-miR-1307-3p,
hsa-miR-4517, hsa-miR-320b, hsa-miR-15b-5p, hsa-miR-5587-5p, hsa-miR-92a-3p, hsa-miR-5011-5p, hsa-miR-106a-3p, hsa-miR-4662a-5p, hsa-miR-548b-5p, hsa-miR-5001-3p, hsa-miR-6512-3p, hsa-miR-4435, hsa-miR-6746-5p, hsa-miR-142-3p, hsa-miR-3679-3p, hsa-miR-5688, hsa-miR-4801, hsa-miR-145-5p, hsa-miR-23a-3p, hsa-miR-6727-3p, hsa-miR-6739-3p, hsa-miR-24-3p, hsa-miR-548ar-5p, hsa-miR-548l, hsa-miR-1976,
hsa-miR-27a-3p, hsa-miR-3666, hsa-miR-3672, hsa-miR-4684-5p, hsa-miR-6731-5p, hsa-miR-1470, hsa-miR-526b-5p, hsa-miR-301a-3p, hsa-miR-4667-3p, hsa-miR-548av-5p, hsa-miR-548ab, hsa-miR-450a-1-3p, hsa-miR-200b-3p, hsa-miR-3689c, hsa-miR-5094, hsa-miR-593-3p, hsa-let-7e-5p, hsa-miR-5196-3p, hsa-miR-4770, hsa-miR-6780a-5p, hsa-miR-940, hsa-miR-19b-1-5p, hsa-miR-548at-5p, hsa-miR-485-5p, hsa-miR-2682-5p,
hsa-miR-5682, hsa-miR-4478, hsa-miR-6788-5p, hsa-miR-4701-3p, hsa-miR-6893-5p, hsa-miR-559, hsa-miR-3913-5p, hsa-miR-4279, hsa-miR-10b-5p, hsa-miR-661, hsa-miR-6736-5p, hsa-miR-1272, hsa-miR-1468-3p, hsa-miR-3606-5p, hsa-miR-1285-3p, hsa-miR-935, hsa-miR-16-5p, hsa-miR-30a-5p, hsa-miR-20b-5p, hsa-miR-504-3p, hsa-miR-4272, hsa-miR-181a-2-3p, hsa-miR-4643, hsa-miR-183-5p, hsa-miR-32-5p,
hsa-miR-34a-3p, hsa-miR-548f-5p, hsa-miR-29b-3p, hsa-miR-579-3p, hsa-miR-6771-5p, hsa-miR-4653-3p, hsa-miR-5699-3p, hsa-miR-4680-5p, hsa-miR-509-3p, hsa-miR-3929
